Hereditary Hyperexplexia
Homo sapiens, DisGeNET, all sources

UMLS: C1835614
Class: Disease or Syndrome

Score 0.3 or more (5):
GLRB, SLC6A5, GLRA1, GPHN, ATAD1

Score below 0.1, mostly text-mined (2):
- CSF1R (colony stimulating factor 1 receptor)
- PRNP (prion protein (Kanno blood group))
